Organism: Danio rerio
Source: Gene Ontology annotations
Aspect: biological process
Evidence codes: IBA biological aspect of ancestor

Genes annotated directly (1):
- fam168a (family with sequence similarity 168 member A): involved in, IBA

GO term: positive regulation of base-excision repair
Any process that activates or increases the frequency, rate or extent of base-excision repair.
Identifier: GO:1905053
Synonyms: positive regulation of BER; up regulation of base-excision repair; up regulation of BER; up-regulation of base-excision repair; up-regulation of BER; upregulation of base-excision repair
Parent terms: is a positive regulation of DNA repair; is a regulation of base-excision repair
Regulates: positively regulates base-excision repair
